Organism: Homo sapiens
Source: Harmonizome dataset DisGeNET Gene-Disease Associations
Set type: disease
Association: gene-disease associations curated from genetic association studies
Measurement: genetic association by data aggregation from genome-wide association and other genetic association studies

Genes (15):
CAPN10 COL2A1 CYP2J2 GDF2 GIGYF2 HTRA1 IL1B IL1R1 IL1RN KCNJ13 KDR NEFL SERPINA5 TGFB1 VCAN

Gene list: Snowflake Vitreoretinal Degeneration
Link: https://www.disgenet.org/browser/0/1/0/C1860405
